ZNF511 (zinc finger protein 511)
Homo sapiens, ChEA3 tissue library, colon

Content: genes co-expressed with the factor in samples of this tissue

Co-expressed genes (300):
SNRNP40, MRPL44, NHP2, NTHL1, ENOPH1, MIPEP, RPL36, NIP7, MRPL16, PRKAR1B, RHEB, CHLSN, FAM174C, SPG21, HDAC2, HMGN3, MELK, MRPL40, MCAT, FBXO21, BLOC1S2, ALKBH3, CDC123, GGCT, POLD2,
NDC1, DCUN1D5, SLIRP, RPL35, HTRA2, PSMD2, MACROD1, DUSP12, GEMIN7, NLE1, MRPL11, BRMS1, C1orf122, STOML2, COA6, ZNF771, CHCHD2, ZNF786, E2F6, UBL4A, YARS2, CXXC5, SCFD1, MTHFD1, DOK7,
UBE2C, RBM42, GPN3, PFDN2, HSPA9, TATDN1, AC007325.4, LSM2, RPA3, EIF4EBP1, ANTKMT, DOLK, CISD1, ATP6V1G1, GLRX3, ASF1B, TMEM185B, FIS1, FECH, NUP62CL, ELOB, UQCC5, ABHD13, THAP3, PPAN,
CSTF1, PDCD2L, TARBP2, SRPRB, TIMM10, H3C8, POLE2, GLRX2, DPY30, RNASEH2C, PCMT1, CPSF3, EEF1E1, HNRNPC, MICOS13, HAUS7, BUD31, MED19, CHCHD6, COMMD3-BMI1, DNAJB6, RPUSD1, TTC9C, METTL5, TMEM191A,
SPIN2B, PIK3R4, ACP1, TSPO, NABP2, HGH1, CKLF, CHAC2, DDX49, DGCR6L, TIMM8B, SNX8, GCHFR, DCPS, NAA38, ZNF232, COMMD5, KIF22, TCEA1, MRPL48, RPP25, GAR1, CHCHD1, SOD1, PLOD3,
H2BC15, HARS1, TIMM13, NDUFA12, TOMM7, FDX1, CPSF4, PCNA, MRPS6, ATP6V1E1, TEFM, TRMT61A, DUS4L, NDUFB2, H4C8, TMEM11, SMIM11B, PEMT, ZNF282, MNX1, METTL13, DNAL4, AIMP2, CENPM, TOP3A,
PSMB6, DCXR, HMOX2, THEM6, CCDC34, KIF9, ADRM1, PLEKHB1, POLR1C, SLC35E4, DYRK4, DPM1, SBDSP1, SAP30, TAF9, MRPL57, MED4, LMAN2L, NUP54, MRPL36, NDUFB6, SAAL1, OSGEPL1, MRFAP1L1, SDAD1,
CTD-2583A14.10, CCNB2, TIMM8A, PTRH2, EXOSC3, RPS5, AP1M2, ZNRD2, UBE2T, PSMG2, DNAJC19, IMP3, TRAIP, BCL2L2-PABPN1, TECR, MIX23, PMS2P7, DTNBP1, RNF216, MRPL19, MRPL1, CDKN3, ATG5, METTL26, CARS1,
CYP39A1, MRPS17, GTF3C5, FKBP3, CENPU, PHB1, OGFOD1, CKS1B, CTC-487M23.8, CIAPIN1, UQCC3, DYNLT2B, RP1-34B20.21, RPF1, H4C5, SLC25A38, CD58, SLC25A15, RPL26L1, TFB2M, AIFM2, SNAPC2, PEX14, UBALD1, EXOSC5,
SPRTN, LACTB, TMEM18, TM9SF1, OLA1, MIF, NOL11, NOP10, CD320, PSMD4, RPP25L, RPP38, DENR, SSBP1, SELENOH, NDUFAB1, TIGAR, SOCS4, SLC35F2, H4C3, HSD17B10, PLRG1, SNRPG, DLD, TIMCC,
ATP5IF1, C10orf95, RPP40, DEGS2, RTRAF, KRTCAP3, OIP5, METTL25, CCDC167, ACTL6A, CDCA3, ZNHIT6, ZNF691, NUP42, IFI27L1, SLC25A10, ATP6V1F, PAIP1, H4C15, PRPS2, HCFC1R1, ATP5MJ, PIGBOS1, HIKESHI, ARL3,
HSPE1, NDUFAF4, MRPS18C, KIAA1586, BID, ATP5MG, BLVRB, COX17, RP11-474G23.1, ID2, DDX20, MRPL13, USP18, NELFE, GCFC2, SPATA2L, SDHAF1, CCDC51, RAB19, PMVK, EIF2B1, EIF4G2, HEATR3, PGAP2, MRPL32
